Organism: Caenorhabditis elegans
Source: Gene Ontology annotations
Aspect: biological process
Evidence codes: IBA biological aspect of ancestor

Genes annotated directly (1):
- slc-25A10 (Mitochondrial dicarboxylate carrier): involved in, IBA

GO term: oxaloacetate transport
The directed movement of oxaloacetate, the anion of oxobutanedioic acid, into, out of or within a cell, or between cells, by means of some agent such as a transporter or pore.
Identifier: GO:0015729
Parent terms: is a C4-dicarboxylate transport
Child terms with annotated genes: oxaloacetate(2-) transmembrane transport (1)
